# Sudden Death

Organism: Homo sapiens
Source: Rat Genome Database disease ontology annotations
Evidence codes: EXP inferred from experiment; IAGP association of genotype and phenotype; ISO sequence orthology; TAS traceable author statement

The abrupt cessation of all vital bodily functions, manifested by the permanent loss of total cerebral, respiratory, and cardiovascular functions.

Genes annotated directly (22):
- ACE (angiotensin I converting enzyme): EXP from CTD PMID:15331425
- AGT (angiotensinogen): EXP from CTD PMID:17502491
- CACNB2 (calcium voltage-gated channel auxiliary subunit beta 2): IAGP from ClinVar PMID:20817017; IAGP from ClinVar PMID:25741868
- CSRP3 (cysteine and glycine rich protein 3): IAGP from ClinVar PMID:12507422
- DSP (desmoplakin): IAGP from ClinVar; IAGP from ClinVar PMID:25741868
- KCNH2 (potassium voltage-gated channel subfamily H member 2): IAGP from ClinVar PMID:15840476
- LMNA (lamin A/C): IAGP from ClinVar PMID:10814726
- MAP2K5 (mitogen-activated protein kinase kinase 5): ISO PMID:11387209
- MT-TE (mitochondrially encoded tRNA glutamic acid): IAGP from ClinVar PMID:28027978
- MT-TG (mitochondrially encoded tRNA glycine): IAGP from ClinVar PMID:31965079
- MYBPC3 (myosin binding protein C3): IAGP from ClinVar; IAGP from ClinVar PMID:15519027; IAGP from ClinVar PMID:22958901
- MYH7 (myosin heavy chain 7): IAGP from ClinVar PMID:25741868
- MYLK2 (myosin light chain kinase 2): IAGP from ClinVar PMID:25741868
- MYPN (myopalladin): IAGP from ClinVar PMID:25741868
- NEBL (nebulette): IAGP from ClinVar PMID:24033266; IAGP from ClinVar PMID:25741868
- NRAP (nebulin related anchoring protein): IAGP from ClinVar
- OTC (ornithine transcarbamylase): IAGP PMID:17262046
- PKP2 (plakophilin 2): IAGP from ClinVar PMID:15489853; IAGP from ClinVar PMID:25741868
- RYR2 (ryanodine receptor 2): IAGP from ClinVar PMID:12459180; IAGP from ClinVar PMID:25741868; TAS PMID:8589694
- SCN5A (sodium voltage-gated channel alpha subunit 5): IAGP from ClinVar PMID:19167345; IAGP from ClinVar PMID:20129283
- TGFB3 (transforming growth factor beta 3): TAS PMID:7951245
- TRPM4 (transient receptor potential cation channel subfamily M member 4): EXP from CTD PMID:30391667; IAGP from ClinVar PMID:25741868

Shown not to apply (1):
- ANXA5 (annexin A5): no association, IAGP PMID:16025836

Further genes annotated to more specific terms (59):
- ACSL3 (acyl-CoA synthetase long chain family member 3)
- ADRA2B (adrenoceptor alpha 2B)
- AKAP10 (A-kinase anchoring protein 10)
- ALG13 (ALG13 UDP-N-acetylglucosaminyltransferase subunit)
- ANK2 (ankyrin 2)
- ANKRD11 (ankyrin repeat domain 11)
- APOB (apolipoprotein B)
- BRPF1 (bromodomain and PHD finger containing 1)
- CACNA1A (calcium voltage-gated channel subunit alpha1 A)
- CACNA1C (calcium voltage-gated channel subunit alpha1 C)
- CALM2 (calmodulin 2)
- CHRNA7 (cholinergic receptor nicotinic alpha 7 subunit)
- CHRNB2 (cholinergic receptor nicotinic beta 2 subunit)
- CLCF1 (cardiotrophin like cytokine factor 1)
- CRLF1 (cytokine receptor like factor 1)
- DEPDC5 (DEP domain containing 5, GATOR1 subcomplex subunit)
- DYRK1A (dual specificity tyrosine phosphorylation regulated kinase 1A)
- FLNA (filamin A)
- FLNC (filamin C)
- GABRB3 (gamma-aminobutyric acid type A receptor subunit beta3)
- GJA1 (gap junction protein alpha 1)
- GPD1L (glycerol-3-phosphate dehydrogenase 1 like)
- HCN4 (hyperpolarization activated cyclic nucleotide gated potassium channel 4)
- IL6 (interleukin 6)
- ITGB3 (integrin subunit beta 3)
- JUP (junction plakoglobin)
- KCNE1 (potassium voltage-gated channel subfamily E regulatory subunit 1)
- KCNJ2 (potassium inwardly rectifying channel subfamily J member 2)
- KCNQ1 (potassium voltage-gated channel subfamily Q member 1)
- KLHL7 (kelch like family member 7)
- KNG1 (kininogen 1)
- LOC110121269
- MT-ND1 (mitochondrially encoded NADH dehydrogenase 1)
- MT-TL1 (mitochondrially encoded tRNA leucine 1 (UUA/G))
- MYH6 (myosin heavy chain 6)
- MYL2 (myosin light chain 2)
- MYOM2 (myomesin 2)
- NOD2 (nucleotide binding oligomerization domain containing 2)
- PDHA1 (pyruvate dehydrogenase E1 subunit alpha 1)
- PPA2 (inorganic pyrophosphatase 2)
- RBM20 (RNA binding motif protein 20)
- SCN10A (sodium voltage-gated channel alpha subunit 10)
- SCN1A (sodium voltage-gated channel alpha subunit 1)
- SCN1B (sodium voltage-gated channel beta subunit 1)
- SCN4A (sodium voltage-gated channel alpha subunit 4)
- SCN4B (sodium voltage-gated channel beta subunit 4)
- SCN8A (sodium voltage-gated channel alpha subunit 8)
- SLC25A4 (solute carrier family 25 member 4)
- SLC6A4 (solute carrier family 6 member 4)
- SNTA1 (syntrophin alpha 1)
- SP4 (Sp4 transcription factor)
- TCF4 (transcription factor 4)
- TMEM43 (transmembrane protein 43)
- TNNI3 (troponin I3, cardiac type)
- TNNT2 (troponin T2, cardiac type)
- TSPYL1 (TSPY like 1)
- TTN (titin)
- VEGFA (vascular endothelial growth factor A)
- VHL (von Hippel-Lindau tumor suppressor)

Identifier: DOID:9007820
Parent terms: is a Death
Child terms with annotated genes: cold-induced sweating syndrome (4); Familial Sudden Death (5); sudden infant death syndrome (32); Sudden Cardiac Death (34)
